# H3K4me1_CD4+ CD25- IL17+ PMA-Ionomcyin stimulated Th17 Primary Cells

Organism: Homo sapiens
Source: Harmonizome dataset Roadmap Epigenomics Histone Modification Site Profiles
Set type: histone modification site profile
Association: gene-histone modification site profile associations by modification of histone near gene in cell or tissue
Measurement: histone DNA-binding by ChIP-seq

Genes (2161):
A4GALT AASDH AASS ABCB4 ABCB7 ABHD1 ABHD17C ABHD18 ABHD6 ABITRAM ABRAXAS1 ABT1 ACAA1 ACACA ACADS ACAT2 ACO2 ACOT7 ACOT8 ACOX1 ACOXL ACP7 ACTR3C ADAM11 ADAM23
ADAMTS1 ADAMTS15 ADAMTS6 ADAMTS7 ADARB2 ADAT2 ADCK1 ADCY6 ADD2 ADGRV1 ADH5 ADISSP ADORA2B ADRA2A ADRB1 ADSS1 AEBP1 AFAP1L1 AFF2 AFG1L AFMID AGA AGBL2 AGBL3 AGER
AHCY AHI1 AHI1-DT AHSA1 AIMP2 AK7 AK8 AKR1B1 AKR7A2 AKR7A3 AKT1 ALDH18A1 ALDH2 ALDH3A2 ALDH5A1 ALDH7A1 ALG1 ALG14 ALG5 ALK ALKAL2 ALKBH4 ALPL AMACR AMDHD1
AMER1 AMOT ANAPC1 ANGPTL4 ANGPTL5 ANK1 ANKDD1A ANKRD18B ANKRD18DP ANKRD24 ANKRD29 ANKRD31 ANKRD35 ANKRD49 ANKRD50 ANKRD6 ANKRD9 ANKS3 ANPEP AOAH AP1AR AP1S1 AP1S3 AP3B2 AP4E1
APAF1 APBA3 APEX2 APIP APLN APOA1 APOBEC2 APOBEC4 APOL6 APOO AQP11 ARFGEF3 ARHGAP10 ARHGAP26 ARHGAP33 ARHGAP40 ARHGEF1 ARHGEF16 ARHGEF17 ARHGEF37 ARHGEF40 ARHGEF7 ARIH2OS ARL1 ARL3
ARL6 ARL6IP1 ARMC9 ARMH4 ARRDC1-AS1 ARRDC4 ARSA ART5 AS3MT ASAP2 ASCL4 ASIC1 ASPNAT ASS1 ATAD5 ATE1 ATG2B ATG4B ATG4C ATM ATP2C2 ATP5MC1 ATP5MK ATP6V0A1 ATP6V0B
ATP6V1C2 ATP8A1 ATP8A2 ATP8B3 ATP9B ATRNL1 ATXN7L2 AUP1 AURKB AUTS2 AXDND1 AZGP1P1 B3GAT1 B4GALNT2 BAD BAIAP2 BAIAP2L1 BBS1 BBS12 BBS4 BBS5 BBS7 BCAM BCAR3 BCKDHB
BCL11A BCRP2 BEND6 BICC1 BIRC3 BIRC5 BLTP3A BLVRB BMI1 BMP8A BMPER BMS1 BMS1P4 BNIP1 BOK-AS1 BOLA1 BOLL BPHL BRCA1 BRCC3 BRD3OS BRF1 BRIP1 BRMS1L BRSK2
BST2 BSX BTBD8 BTG4 BTN1A1 BTRC C11orf65 C11orf91 C12orf42 C12orf60 C14orf132 C14orf39 C16orf46 C18ORF21 C19orf44 C1orf115 C1orf159 C1orf21 C1orf220 C1orf53 C1QTNF1 C1R C2CD2 C2CD3 C2CD4C
C3orf52 C3orf62 C3orf80 C4orf46 C5orf34 C5orf63 C6orf120 C6orf132 C6orf52 C7orf25 C7orf57 C8orf33 C9orf163 C9orf72 CA13 CA7 CABLES2 CABP1 CACFD1 CACNA1D CACNA1G CACNA1H CACNA2D2 CACNB4 CALB2
CALHM2 CALR3 CALY CAMTA2 CAND2 CAPNS1 CARD10 CARD9 CARMIL2 CASKIN1 CASTOR3P CATSPERE CAVIN3 CBY1 CC2D2A CC2D2B CCDC122 CCDC124 CCDC13 CCDC137 CCDC138 CCDC144BP CCDC146 CCDC169 CCDC169-SOHLH2
CCDC171 CCDC175 CCDC180 CCDC181 CCDC184 CCDC185 CCDC24 CCDC25 CCDC40 CCDC59 CCDC62 CCDC7 CCDC83 CCDC85B CCDC88A CCNA1 CCNB1 CCNB2 CCNF CCRL2 CCSER1 CD244 CD300LF CD34 CD40
CD70 CD72 CD99L2 CD99P1 CDC14B CDC25A CDC26 CDC42EP2 CDH1 CDH23 CDH3 CDHR1 CDHR2 CDIN1 CDK10 CDK18 CDK19 CDK20 CDKL2 CDKL5 CDON CDS1 CDYL2 CECR7 CELSR2
CELSR3 CENATAC CENPF CENPH CENPO CENPS CENPS-CORT CEP131 CEP162 CEP170 CEP170B CEP295 CEP41 CERCAM CERKL CERS1 CERS2 CES3 CETN4P CFAP126 CFAP206 CFAP210 CFAP263 CFAP299 CFAP418
CFAP43 CFAP52 CFAP61 CFAP68 CFAP69 CFAP70 CFAP90 CFDP1 CH25H CHAC1 CHCHD5 CHCHD6 CHD9 CHDH CHFR CHGB CHKA CHMP4C CHN1 CHRAC1 CHRNA6 CHRNB4 CHST3 CHST6 CHSY3
CHTF18 CIAPIN1 CIBAR1-DT CIMAP3 CIMIP2C CIMIP6 CIPC CIT CITED1 CIZ1 CLDN23 CLIC3 CLMB CLMN CLN6 CLSTN1 CLU CLUL1 CMC4 CMPK2 CMTM2 CMTM4 CNKSR3 CNPY1 CNRIP1
CNTFR COCH COL18A1 COL19A1 COL1A2 COL25A1 COL6A1 COMT COPG2 COPS5 COQ3 COQ6 COQ7 COQ9 CORO1C CORO2B COXFA4L3 CPAMD8 CPAP CPE CPEB4 CPED1 CPLX1 CPNE5 CPNE8
CPNE9 CPSF4 CR1L CRACDL CREB3L3 CREG2 CRELD1 CRIM1 CRIP3 CRMA CROT CRYGN CRYZL1 CSNK1G1 CSRP2 CSTF2 CTBP1 CTH CTHRC1 CTNNBIP1 CTNS CTSF CTSV CTTN CUTC
CXCL10 CXorf58 CYB5A CYB5R1 CYB5R2 CYBRD1 CYFIP1 CYP1B1 CYP24A1 CYP26A1 CYP26B1 CYP26C1 CYP2S1 CYP39A1 CYSTM1 CYTH2 DACT1 DAW1 DBF4 DBF4B DBX1 DCAF6 DCBLD1 DCBLD2 DCTN2
DCTN5 DDA1 DDIT4L DDX11 DDX12P DDX51 DEF8 DEFB129 DEMA1 DENND2C DENND5B DEPDC1B DEPTOR DERA DERL3 DESI1 DET1 DFFB DGCR6L DGKD DGKI DHCR24 DHODH DHRS11 DHX38
DHX57 DIAPH2 DIAPH3 DIPK1A DIPK1B DIRC3 DKK2 DLAT DLG5 DLL3 DLX5 DMBT1 DMC1 DMWD DNAAF1 DNAAF2 DNAAF3 DNAAF5 DNAAF8 DNAH10 DNAI7 DNAJC10 DNAJC16 DNAJC28 DNAJC30
DNAL1 DNAL4 DNER DNLZ DNM3 DNMT3B DNTTIP1 DOC2GP DOCK3 DOCK6 DOCK7 DOCK8-AS1 DOK1 DOLPP1 DOP1A DPH5 DPH6 DPY19L2P2 DPY19L3 DPYSL2 DPYSL4 DPYSL5 DRC2 DSCC1 DSN1
DSP DTWD2 DTX3 DTX4 DUS2 DUS3L DUSP8 DUT DYNC2LI1 DYNLRB2 DYNLT1 DYNLT2B DYNLT5 DYRK3 DYSF DZIP3 E2F5 E2F7 EBI3 ECHDC3 ECI1 EDN1 EEF1AKMT2 EEF1AKMT3 EEF2KMT
EFCAB10 EFCAB13 EFCAB6 EFCAB7 EFHC2 EFHD1 EFNB3 EHD3 EHMT1 EIF2A EIF2B5 EIF2D EIF4A3 EIF4E1B EIF5B ELMOD1 ELMOD2 ELMOD3 ELOVL2 ELOVL3 ELP1 EMC4 EMC7 EMC9 EML1
EMSY EMX2OS ENAH ENGASE ENHO ENOSF1 ENOX1 ENPP1 ENPP5 ENY2 EOLA1 EPB41L5 EPHA10 EPHB3 EPHX2 EPHX3 EPM2A EPOP EPS8 ERAL1 ERBB2 ERC1 ERCC1 ERCC2 ERCC6L
ERCC8 EREG ERICH5 ERLIN1 ERO1B ERRFI1 ESPL1 ESYT3 ETFDH ETNK2 ETNPPL ETV5 EVA1C EVC2 EVI2B EVX1 EXO1 EXO5 F12 F2R F2RL1 F2RL3 FA2H FAAH2 FAAP100
FABP3 FADS6 FAH FAHD2A FAHD2B FAM110C FAM111B FAM131A FAM151B FAM156A FAM161B FAM167A FAM169A FAM171A2 FAM185A FAM201A FAM20A FAM20C FAM215A FAM216A FAM218A FAM221A FAM222A FAM229B FAM234A
FAM234B FAM47E-STBD1 FAM50B FAM53A FAM76A FAM81A FAM86C1P FAM86C2P FAM86DP FAM86EP FAM86FP FAM86HP FANCB FANCC FANCE FANCL FARP1 FBF1 FBLL1 FBXL19 FBXL6 FBXO22 FBXO25 FBXO3 FBXO4
FBXO47 FCHO2 FDX2 FDXACB1 FERRY3 FGF19 FGF2 FGF8 FHIP1A FHIT FHL1 FKBP9 FKTN FLJ16779 FLJ30679 FLT3 FMO5 FN1 FN3K FNDC1 FNDC4 FOS FOXD1 FOXE1 FOXH1
FOXI3 FOXL2 FOXL2NB FOXP1 FOXQ1 FOXRED2 FREM3 FRMD4B FRMD5 FSBP FSD1L FTX FUCA2 FUNDC1 FXYD7 FZD2 FZD4 FZD5 FZD7 GAA GAB1 GABPA GABRD GAD2 GADL1
GAL GALNT16 GALNT3 GALR1 GAREM2 GARS1 GAS1 GAS2L3 GAS6 GATA6 GATAD1 GATB GBP1P1 GBP6 GCOM1 GCSH GDAP1 GDF1 GDF7 GEMIN6 GEMIN8 GFM1 GFOD3P GFPT2 GFRA2
GFRA3 GGA1 GGH GIN1 GINS2 GINS3 GIPC1 GIPC2 GIPC3 GJA4 GJB3 GJC3 GLCE GLMN GLOD4 GLS2 GLT8D2 GM2A GMEB1 GMPPA GNA12 GNA14 GNAL GNB4 GNG11
GNG12 GNMT GNPDA1 GNRHR2 GNS GOLGA2 GOLIM4 GOLM2 GOLPH3L GOLT1B GPALPP1 GPAT3 GPER1 GPN3 GPR153 GPR157 GPR161 GPR27 GPR63 GPRC5B GPRC5C GPRIN1 GPS1 GPT2 GRAMD1C
GRHL1 GRIA4 GRK2 GRM8 GSAP GSC2 GSK3A GSN GSS GSTA4 GSTZ1 GTF2E1 GTF2F1 GTF2H5 GTSE1 GTSE1-DT GUCY2EP GXYLT2 GZMM H3C3 H4C11 H4C3 H4C8 HAAO HACD1
HACD2 HAGH HAR1B HARS1 HARS2 HAS2 HAUS2 HAUS4 HCCS HCG11 HCG25 HCN2 HDAC6 HDHD3 HEATR6 HEBP1 HECTD3 HECTD4 HELLS HELQ HEMK2 HEYL HIGD2B HILPDA HIP1
HK3 HLA-L HMBOX1 HMCN1 HMG20B HMGCL HOMER1 HOPX HOXA4 HOXD1 HOXD13 HPCAL4 HR HRH3 HS1BP3 HS3ST1 HS3ST3A1 HSD17B10 HSD17B12 HSD3B7 HSD52 HSDL1 HSF5 HSPA4L HSPB6
HSPBP1 HTR7 HTR7P1 HTRA1 HYAL3 HYI IBA57 ICMT IDH3B IDH3G IDNK IFI30 IFIT5 IFRD1 IFT22 IFT25 IFT27 IFT52 IFT54 IFT70A IFT81 IFTAP IGF1R IGF2BP2 IGFLR1
IGHMBP2 IGSF3 IGSF9 IKBIP IL12A IL17D IL17RD IL6 ILDR1 ILDR2 IMPA2 ING2 INPP4B INPP5B INPP5F INPP5J INPPL1 INTS1 INTS9 IQCK IQGAP3 IRAK1BP1 IRF5 IRF6 IRGM
IRGQ IRS2 ISM1 ISM2 ISOC2 ITGA1 ITGA9 ITGB3BP ITGB4 ITGB5 ITGB8 ITIH5 IZUMO1 JAM2 JDP2 JOSD2 JPH1 JPH2 KANK1 KANK3 KASH5 KATNAL2 KBTBD4 KCNA1 KCND1
KCNG3 KCNH1 KCNJ10 KCNJ2 KCNJ4 KCNK12 KCNK13 KCNK6 KCNMB4 KCNQ1OT1 KCNQ2 KCNQ3 KCNQ4 KCNQ5 KCNS3 KCNT1 KCNT2 KCTD19 KCTD6 KCTD8 KDF1 KGD4 KHDRBS3 KIAA0825 KIAA1328
KIAA1549 KIAA1958 KIF16B KIF17 KIF18B KIF23 KIF26A KIF27 KIF3A KIF4A KIF7 KIRREL2 KL KLC2 KLF15 KLF4 KLF8 KLHL2 KLHL23 KLHL26 KLHL27 KLHL35 KLHL8 KPNA2 KRABD4
KREMEN1 KRT10-AS1 KRT19 L3MBTL3 LACTB LAMA3 LAMA5 LAMC1 LANCL1 LARP1B LARP6 LARS1 LCA5 LCN15 LDLRAD4 LGALS1 LGALS8-AS1 LGALS9 LGALS9C LGALSL LGR5 LIG1 LIMS1 LIN28A LIN52
LIN9 LINC00239 LINC00574 LINC00612 LINC00652 LINC01558 LINC02381 LINC02913 LINC03042 LIPG LIPT1 LIPT2 LMF2 LMO1 LMTK3 LMX1B LOC100128239 LOC100128398 LOC100129518 LOC100268168 LOC100270746 LOC100270804 LOC100288069 LOC100288974 LOC100499484
LOC100499489 LOC100505549 LOC100505658 LOC100505666 LOC100506136 LOC100506368 LOC100506388 LOC100506844 LOC100507053 LOC100507501 LOC100507600 LOC113230 LOC148709 LOC283194 LOC284798 LOC339529 LOC339803 LOC375196 LOC389705 LOC389765 LOC391322 LOC440461 LOC554206 LOC554223 LOC645434
LOC645513 LOC652276 LOC653486 LOC728024 LOC728613 LOC729506 LOC729609 LOC730101 LONRF1 LOXL4 LRFN2 LRFN3 LRGUK LRP4 LRP6 LRRC1 LRRC10B LRRC25 LRRC28 LRRC3 LRRC34 LRRC36 LRRC46 LRRC49 LRRC57
LRRC61 LRRC70 LRRC8D LRRCC1 LRRFIP2 LRRK1 LRRK2 LRRN2 LRTOMT LRWD1 LSM10 LSS LTBP1 LTBR LURAP1 LVRN LY6H LYN LYRM4 LYRM9 LZIC LZTR1 MAD2L1 MAD2L2 MADCAM1
MADD MAGEH1 MAGOHB MAK16 MAML3 MAN1B1 MAN2A2 MAN2C1 MANSC1 MAOA MAP2 MAP3K6 MAP6 MAP7D2 MAPK8IP2 MAPRE3 MARCHF4 MARCKS MARK1 MARVELD1 MARVELD2 MAST2 MATCAP1 MATN3 MBD4
MBOAT2 MCC MCEE MCM2 MCMDC2 MCTP1 MCTS2 MDH2 MDK MED19 MED30 MED6 MEF2A MEF2B MELTF MESP1 METAP1D METRNL METTL1 MFAP3L MFNG MFSD2B MFSD8 MGAT5B MGMT
MICAL3 MICALL2 MINDY4 MIPEP MIR1248 MIR148A MIR152 MIR1915HG MIR196B MIR210 MIR3131 MIR3136 MIR3150A MIR3150B MIR3175 MIR3178 MIR3180-5 MIR31HG MIR34B MIR3621 MIR365A MIR3925 MIR3936HG MIR4257 MIR4426
MIR4488 MIR4664 MIR4707 MIR4710 MIR4736 MIR4777 MIR4783 MIR4784 MIR4787 MIR589 MIR600 MIR604 MIS18A MKS1 MLC1 MLF1 MLX MMAB MMP24 MMP28 MMRN1 MMRN2 MNX1 MOGAT1 MORN2
MOSPD1 MOSPD2 MPHOSPH10 MPP1 MPP2 MPV17L2 MRE11 MRM3 MROH6 MRPL11 MRPL13 MRPL16 MRPL2 MRPL21 MRPL22 MRPL38 MRPL4 MRPL46 MRPL9 MRPS11 MRPS17 MRPS18C MRPS23 MRPS27 MRTFB
MSH3 MSL3B MSRB3 MSTO2P MT1E MT1F MT1JP MTBP MTCP1 MTG1 MTIF2 MTRF1 MTRFR MTUS1 MTX1 MTX3 MUM1 MVB12A MVD MVK MXD1 MYCBP MYCNOS MYH10 MYL9
MYLK MYO10 MYO1B MYO1D MYO9A MYOF MYOM2 MYRF MYZAP MZB1 N4BP2 NAA40 NAA80 NACAD NADK2 NAGPA NAT16 NAXE NBR2 NCAM2 NCAPD2 NCKAP5L NCOA7 NDUFAF1 NDUFAF2
NDUFAF8 NDUFS3 NDUFS8 NDUFV1 NECTIN1 NECTIN3 NEDD4 NEDD4L NEFL NEIL2 NEK2 NEK4 NEK6 NES NET1 NEURL1B NEUROG2 NEUROG3 NEXN NFATC2 NFATC4 NFE2 NFIX NFKBIB NHEJ1
NHLRC1 NHSL3 NIBAN2 NICOL1 NINL NIP7 NIPAL1 NIPSNAP3B NIT2 NKAIN4 NKAPD1 NKAPL NKD1 NKX2-1 NKX2-2 NKX2-3 NKX2-6 NKX3-1 NLRX1 NME3 NMNAT3 NMRAL2P NMU NOA1 NOC2L
NOC4L NODAL NOL7 NOS1AP NPAT NPB NPL NPY1R NQO1 NR1H3 NR2F1 NR2F6 NRCAM NRDE2 NRG2 NRON NRSN2 NSMAF NSUN5 NSUN7 NT5M NTAN1 NTHL1 NTNG2 NUB1
NUDCD1 NUDCD2 NUDT16L1 NUDT16L2P NUDT18 NUDT3 NUDT7 NUDT8 NUF2 NUFIP1 NUMA1 NVL NXN OAF OAS3 ODAD2 ODAPH OLA1 OPHN1 OPLAH OR1F2P OSBP2 OSBPL1A OSBPL7 OSGEPL1
OST4 OTOP2 OVOL2 OXLD1 OXNAD1 OXR1 P2RX6 P2RX6P PACSIN3 PADI2 PAH PAK1 PAK1IP1 PAK4 PALB2 PALD1 PALS1 PAM PANK4 PARP2 PARP6 PATJ PBK PC PCBP1
PCDH17 PCDH9 PCED1A PCOTH PCSK4 PDCD11 PDCD2L PDE1B PDGFD PDIA5 PDLIM2 PDLIM3 PDLIM7 PDSS1 PDXDC2P PDZD11 PDZD9 PEG10 PELP1 PEMT PERP PEX1 PEX11A PEX14 PEX19
PEX3 PEX7 PFN4 PGAM2 PGAP3 PGBD1 PGBD4 PGCKA1 PGD PGF PGM1 PGM3 PHB1 PHC1 PHETA1 PHF24 PHF5A PHOSPHO2 PHOSPHO2-KLHL23 PIAS3 PICK1 PIGB PIGG PIH1D2 PIK3CG
PIK3R6 PIN4 PIP5K1B PISD PITPNM3 PKD1 PKDCC PLAAT5 PLAGL2 PLCG2 PLEKHD1 PLEKHG1 PLEKHH1 PLK4 PLPPR5 PLS1 PLTP PLXDC1 PLXNA2 PLXNB2 PM20D1 PMEL PMM2 PMS2 PNMA2
PNPLA3 POC1A PODXL PODXL2 POFUT1 POGLUT3 POLD4 POLDIP2 POLI POLQ POLR2J4 POLR2M POMGNT2 POMT2 POP7 POPDC1 PP12613 PPFIA2 PPIB PPL PPM1F PPM1H PPM1L PPP1R13B PPP1R14C
PPP1R1A PPP1R36 PPP1R3C PPP1R42 PPP2R3B PPP6R2 PRDM6 PRELID1 PRELID2 PRICKLE1 PRKAR2B PRLHR PRLR PRORSD1P PRPF4 PRPS2 PRR12 PRR19 PRRG4 PRRT1 PRRT4 PRRX2 PRSS12 PRSS3 PRTFDC1
PRTG PRXL2A PRXL2C PSAT1 PSEN2 PSMC3IP PSMC4 PSMG1 PSRC1 PTCD2 PTCH2 PTGDR PTGES PTGIS PTGR2 PTGS1 PTPDC1 PTPMT1 PTPN14 PTPN18 PTPRE PTPRF PTPRN2 PTRHD1 PVR
PWWP2A PYGL QARS QRFPR QTRT1 R3HDM1 R3HDM4 RAB11FIP4 RAB15 RAB20 RAB23 RAB24 RAB39A RAB3A RAB3B RAB3C RAB40B RABEP2 RABEPK RAD21L1 RAD51 RAD52 RAD54B RADIL RAET1L
RAI14 RAMAC RAMP1 RANBP1 RAP1GAP RAPGEFL1 RARS1 RASD1 RASGEF1A RASL10B RASL11B RAVER2 RAX RBBP4 RBFA RBFOX2 RBM11 RBM15B RBM23 RBM24 RBM47 RBM48 RBMS2 RBP7 RCN1
RCN3 RCOR3 RDH14 RDM1 REC8 RECQL REEP6 RERG RETSAT REXO1 REXO4 RFC2 RFC3 RFESD RFNG RFX8 RGMA RGS2 RGS5 RHEBL1 RHOB RHOBTB3 RHOF RHOQ RHOT2
RIBC2 RIMKLA RIPPLY2 RMI2 RMND5B RNF144B RNF169 RNF182 RNF217-AS1 RNF43 RNLS RNPS1 ROBO3 ROMO1 ROR2 RPA1 RPAP1 RPAP2 RPF2 RPGR RPL18 RPL26L1 RPL37 RPP40 RPPH1
RPS21 RPS26 RPS2P32 RPS6KA2 RPS6KA4 RPS6KC1 RPUSD1 RRAD RRAGD RRM2 RRN3P2 RRP7A RSPH1 RSPH14 RSPH4A RSPO1 RSPRY1 RTKN2 RTN2 RTN4R RUFY4 RUNDC3A RUNDC3B RUSC1-AS1 RUVBL1
RWDD4 RXYLT1 S100A9 SAMD12-AS1 SAMD4A SAMD5 SAP130 SARAF SARM1 SAT2 SAV1 SBDS SBDSP1 SBF2 SCAF1 SCCPDH SCD SCD5 SCGB1C1 SCIN SCML1 SCN3B SCN4B SCN5A SCPEP1
SCRT1 SCUBE3 SDHAP3 SDHD SDK1 SEC14L3 SEC14L5 SELENON SELENOV SEMA4C SEMA5B SEMA6A SEPTIN10 SEPTIN3 SEPTIN7P2 SEPTIN9 SERAC1 SERGEF SESTD1 SETBP1 SETD3 SETD6 SETDB1 SETMAR SEZ6L2
SFR1 SFXN2 SFXN4 SH2B1 SH2D4A SH3BGR SH3PXD2A SH3RF1 SHB SHC2 SHE SHFL SHISA3 SHPK SHQ1 SIDT2 SIGLECL1 SIK1 SIPA1L3 SIRT2 SKA1 SKAP2 SKIDA1 SLAMF8 SLC10A4
SLC15A3 SLC16A2 SLC16A9 SLC17A9 SLC19A2 SLC19A3 SLC1A2 SLC22A15 SLC22A20P SLC22A5 SLC23A2 SLC25A10 SLC25A14 SLC25A16 SLC25A27 SLC25A40 SLC25A5-AS1 SLC25A6 SLC26A2 SLC26A4 SLC26A5 SLC27A1 SLC27A4 SLC29A2 SLC2A13
SLC30A1 SLC30A3 SLC35D3 SLC35D4 SLC35F5 SLC35G2 SLC38A7 SLC44A1 SLC44A3 SLC49A3 SLC4A3 SLC4A8 SLC52A2 SLC66A1 SLC7A4 SLC9A3-OT1 SLC9A6 SLC9A7 SLC9A7P1 SLC9B1 SLFN12 SLITRK5 SMAD6 SMAD9 SMARCAL1
SMARCB1 SMC1B SMIM10L2A SMIM20 SMIM26 SMIM8 SMO SMPDL3B SMYD4 SMYD5 SNAI2 SNAPC5 SNCB SNORA33 SNORA44 SNORA50C SNORA51 SNORA55 SNORA65 SNORA68 SNORA80B SNORA81 SNORD28 SNORD29 SNORD42A
SNORD4B SNORD59A SNORD74 SNORD75 SNORD83B SNORD93 SNORD97 SNPH SNRNP40 SNRPD2 SNTG2 SNX15 SNX22 SNX31 SNX32 SOBP SOCS7 SORD SOWAHA SOWAHB SOWAHC SOX21 SOX5 SP5 SP9
SPACA9 SPAG16 SPAG5 SPAG5-AS1 SPARC SPATA18 SPATA6 SPATC1 SPATC1L SPC24 SPC25 SPECC1 SPEF2 SPG7 SPHK1 SPICE1 SPINK2 SPIRE1 SPMIP4 SPNS3 SPPL3 SPRED1 SPRY2 SPRY3 SPRYD7
SPTB SPTBN1 SPTSSB SRD5A3 SRFBP1 SRM SRSF12 SRXN1 SSR4 SSRP1 ST20 ST20-MTHFS ST3GAL4 ST3GAL6 ST6GALNAC2 ST6GALNAC3 ST7-AS1 STARD10 STARD5 STARD9 STAU2 STBD1 STEAP1 STIL STK11IP
STON1 STON1-GTF2A1L STPG2 STRBP STX1B STX4 STYXL1 SUGT1P3 SUN5 SUV39H1 SUV39H2 SVBP SVOP SWAP70 SWI5 SYCE2 SYCE3 SYDE1 SYNC SYNGR4 SYP SYPL1 SYT5 SYT6 SYT7
TADA2A TAF11 TAF13 TAF6L TAFAZZIN TASP1 TBC1D16 TBC1D19 TBC1D7 TBC1D9 TBCK TCEAL1 TCEAL3 TCF7L1 TCP11 TCTN1 TDRD10 TEAD1 TEAD4 TEDC2 TEKT1 TELO2 TEN1 TEN1-CDK3 TENT5B
TEP1 TEPSIN TERT TESK1 TESMIN TEX9 TFDP2 TFPT TGFA TGFB1I1 THAP10 THAP8 THBS2 TICAM2 TICRR TIGD3 TIMM17B TINAGL1 TK1 TLCD3A TLCD4-RWDD3 TLE1 TLL2 TLR5 TM4SF5
TM6SF1 TMCO4 TMED1 TMEM120B TMEM130 TMEM132E TMEM140 TMEM143 TMEM14C TMEM156 TMEM161B TMEM170B TMEM176A TMEM176B TMEM196 TMEM214 TMEM220 TMEM232 TMEM234 TMEM239 TMEM244 TMEM25 TMEM272 TMEM38B TMEM41A
TMEM44 TMEM45B TMEM52 TMEM53 TMEM54 TMEM74 TMEM9 TMEM98 TMPRSS13 TMSB15B TMT1A TMT1B TMTC2 TMX2 TMX2-CTNND1 TNFRSF13C TNFRSF21 TNFSF13B TNFSF4 TNNT3 TOM1L1 TOMM5 TOMM6 TOP1MT TOP2A
TOP6BL TOPBP1 TOR2A TP53 TP53TG1 TP63 TPD52L1 TPGS2 TPPP3 TPST1 TRAF7 TRAIP TRAPPC11 TRAPPC2 TRIAP1 TRIM15 TRIM17 TRIM25 TRIM36 TRIM45 TRIM71 TRIO TRIP10 TRIP6 TRIQK
TRIR TRNP1 TROAP TRPC1 TRPC3 TRPV3 TSC22D3 TTC22 TTC23L TTC28 TTC3 TTC38 TTC39A TTC8 TTF1 TTK TTLL7 TTLL9 TTPAL TUBB6 TUBE1 TUBG2 TUBGCP3 TULP3 TXN2
TXNDC16 TXNRD3 TYMSOS TYRO3 TYW3 UACA UBA6 UBA7 UBALD1 UBE2C UBE2D4 UBE2J1 UBE2V2 UBL7 UBR7 UBXN2A UBXN8 UCHL1 UCP1 UGDH UNC5A UPK3A UQCC1 UQCC5 UQCRC1
UQCRQ URGCP USF2 USP11 USP2 USP27X USP31 VCF2 VMA12 WASHC2C ZNF473CR
